childhood medulloblastoma
Caenorhabditis elegans, Alliance of Genome Resources disease annotations

Identifier: DOID:3869
Synonyms: childhood medulloblastomas; pediatric medulloblastoma
Parent terms: is a medulloblastoma
Evidence codes: IEA electronic annotation

Associated genes (2):
- vbh-1 (RNA helicase): implicated via orthology, IEA based on DED1 (Sce)
- laf-1 (ATP-dependent RNA helicase laf-1): implicated via orthology, IEA based on DED1 (Sce)
